# ZNF442 (zinc finger protein 442)

Organism: Homo sapiens
Source: ChEA3 tissue library, upper GI
Content: genes co-expressed with the factor in samples of this tissue

Co-expressed genes (300):
RP11-727F15.14, ADAM20, RP1-37E16.12, NOL12, RP11-141C7.2, KCNN2, BP-2189O9.2, SLCO5A1, PDPR, SERPINA12, SPNS1, PARG, CCPG1, CHFR, RP11-504P24.5, MTND2P11, LLPAC-136A2.1, PRR13P1, RP11-395M19.1, UHRF2P1, RPL13AP7, RBBP4P2, RP11-848G14.2, IGKV3OR2-268, LYLDT1,
NUTM2B, H2BC18, VPS11, CTC-250P20.2, UOX, LDHAL6B, TRIOBP, RP4-777O23.3, CTC-527H23.1, GOLGA8M, PSPC1P1, PARP1P2, OR5E1P, FAM238A, OR2C3, SYT14P1, LINC00328-2P, ENPP7P1, SFTA3, PRAC2, OR10AB1P, UMOD, RP11-236F9.2, RP11-184J23.2, RP11-100G15.12,
RP11-403I13.4, BMS1P7, CTD-2547E10.6, SCAMP1, RP11-403P17.5, TRGV5, FDPSP7, KRT18P60, AC096579.13, PCBP2P1, RP11-885B4.2, AGAP13P, GPR79P, CALML3, RP11-132M7.2, RP11-403I13.9, PRSS51, ANTXRL, CYP4A26P, MRPS6P2, CLDN34, LMO7DN, CDRT15, CTD-2285G11.1, RBMY2CP,
RBMY2DP, RP11-1036E20.7, RP11-84A14.6, TRGV1, RP11-369J21.13, OR5BK1P, RBMY2BP, AP005242.1, UBXN8, OR6F1, PRIM2, UBE2L4, SNX18P26, RP11-58C22.1, RP11-141C7.5, HHATL, DPPA2P4, MED28P7, PPP1R2P1, RP11-1221G12.2, OR52V1P, ACOT6, IGKJ2, TRGV4, MAGEB17,
CTD-2313N18.7, IGKJ1, TRBV27, AC003958.1, KRT41P, TRGV2, RP11-645C24.4, RP11-23J9.6, ANTXRLP1, IMPA1P1, MT1DP, AC007272.3, RP11-231I13.2, NBPF5P, RP11-96A1.4, RPL23AP34, BP-2171C21.2, RP11-69H7.2, RP11-402G3.3, OOSP1, AC114737.3, SIGLEC22P, RP11-193F5.4, RP3-511B24.5, AQP2,
C5orf67, AC004381.8, RP11-15B24.3, GRIFIN, DEFB109B, OR1H1P, UBE2L2, VENTXP6, PGBD4P3, PDZK1P1, RNY4P13, PARP4P3, FRG2KP, WHR1B, IGHGP, MYH2, TTN, RP11-23J9.7, KRTAP5-2, IGKJ4, RP11-303G3.6, OR7E28P, RP11-690I21.3, AC010642.2, TMSB4XP6,
ANKRD20A17P, PFN1P10, OR5BT1P, AC131097.4, RP11-119F19.4, AC092835.2, CH17-478G19.2, SAA4, TRGV3, TSSK1B, RP11-702H23.2, NUP210P3, AL450992.6, RP5-1173I20.1, TSSK2, REG3G, RP1-172N19.1, AF001550.9, RP11-157L3.6, ZP3RP, IGKV1D-33, BMS1P2, MYADML2, IFITM4P, AC144568.4,
RBMY2AP, AC007389.1, ACSM5P1, TUBA3E, XXBAC-BPG32J3.20, LDC1P, BMS1P21, RP11-613H2.1, RP11-392E22.5, OR6E1P, RP11-55J15.2, OR8T1P, CYP2G1P, HCG27, GKN3P, SAA2-SAA4, MT1CP, RP13-228J13.10, RP11-605P22.1, RP13-210D15.9, RP11-495P10.10, MRPL35P3, AC018804.6, CYP4F25P, ACSM5,
XX-FW81066F1.2, RP11-402G3.5, DRC11L, HCG22, EIF4BP2, RP11-274B21.13, AP002884.2, UBE2Q2P11, RP11-12A20.11, SPDYE18, RPL29P23, RP13-210D15.4, SIGLEC6, ENPP7P3, MYBPC1, MIPEPP3, C3orf85, PKD1L3, KRT37, AC073464.7, ST3GAL1P1, CCDC179, HMGN2P20, AC055876.1, KRT18P7,
RP11-119J18.1, GCSHP3, ADAM21, RP11-474N8.9, XXBAC-BPG181B23.6, BPIFB9P, AKR1C8, CSPG4P5, FAM25BP, CEACAM20, RPSAP65, HMGN2P35, NUS1P2, OR52H2P, RP11-265D19.6, AC098826.5, HSFY2, RSU1P3, RP11-119D9.4, PPP1R2P2, RP1-172H20.4, RP11-741G21.1, RP11-192N10.2, RP4-631H13.6, RAB40AL,
RP11-290L1.6, DPPA2P3, RP11-506K19.1, MYOT, R3HDM2, AL365273.1, RP11-73B2.6, DDIT4L, FGF11, NIPA2P1, RPL23AP1, RP11-433C9.3, AC027682.1, YWHAEP3, ORM1, LILRA3, CRP, TPBGL, FAM187B2P, OR5BA1P, RP11-508N22.9, RP11-403F21.4, ENPP7P4, RP11-65N13.6, CATSPERZ,
RP11-440I14.4, CSPG4P13, RP11-404P21.9, HMGN2P27, LGALS9B, TAF1, RPL23AP51, RP11-343C2.7, HPD, CA3, TUBA3D, CTD-2575K13.6, CLCA3P, RP11-1280N14.3, FAM90A12, GS1-259H13.13, SPATA20P1, NBPF7P, RP3-465N24.5, C3orf80, DNM1P51, RP11-454P7.3, SLC6A21P, SERTM2, ANKRD18CP
